ATF3 (activating transcription factor 3) (part 5 of 5)
Homo sapiens, TFLink, small- and large-scale evidence

Targets, continued:
SPTSSB, SPTY2D1, SPX, SQLE, SQOR, SQSTM1, SRA1, SRBD1, SRC, SRCAP, SRCIN1, SRD5A1, SRD5A2, SRD5A3, SREBF1, SREBF2, SREK1, SREK1IP1, SRF, SRFBP1, SRGAP1, SRGAP3, SRI, SRL, SRM,
SRP14, SRP19, SRP54, SRP68, SRP72, SRP9, SRPK1, SRPK2, SRPRA, SRPRB, SRPX2, SRR, SRRD, SRRM1, SRRM2, SRRM3, SRRM4, SRRM5, SRRT, SRSF1, SRSF10, SRSF11, SRSF2, SRSF3, SRSF4,
SRSF5, SRSF6, SRSF7, SRSF8, SRSF9, SRXN1, SS18, SS18L1, SS18L2, SSB, SSBP1, SSBP2, SSBP3, SSBP4, SSC4D, SSC5D, SSH1, SSH2, SSH3, SSMEM1, SSNA1, SSPN, SSR1, SSR2, SSR3,
SSR4, SSRP1, SST, SSTR1, SSTR2, SSTR5, SSU72, SSUH2, SSX2IP, ST13, ST14, ST20, ST3GAL1, ST3GAL2, ST3GAL3, ST3GAL4, ST3GAL5, ST3GAL6, ST6GAL1, ST6GAL2, ST6GALNAC2, ST6GALNAC3, ST6GALNAC4, ST6GALNAC5, ST6GALNAC6,
ST7, ST7L, ST8SIA1, ST8SIA2, ST8SIA6, STAC, STAC2, STAG1, STAG2, STAG3, STAM, STAM2, STAMBP, STAMBPL1, STAP2, STAR, STARD10, STARD13, STARD3, STARD3NL, STARD4, STARD5, STARD6, STARD7, STARD8,
STARD9, STAT1, STAT2, STAT3, STAT4, STAT5A, STAT5B, STAT6, STAU1, STAU2, STC1, STC2, STEAP1, STEAP1B, STEAP2, STEAP3, STEEP1, STIL, STIM1, STIM2, STIMATE, STIMATE-MUSTN1, STING1, STIP1, STK10,
STK11, STK11IP, STK16, STK17A, STK17B, STK24, STK25, STK26, STK3, STK31, STK32A, STK32B, STK32C, STK33, STK35, STK36, STK38, STK38L, STK4, STK40, STKLD1, STMN1, STMN2, STMN3, STMN4,
STMND1, STMP1, STN1, STOM, STOML1, STOML2, STON1, STON2, STOX1, STOX2, STPG1, STPG2, STPG4, STRA6, STRADA, STRADB, STRAP, STRBP, STRC, STRIP1, STRIP2, STRN, STRN3, STRN4, STT3A,
STT3B, STUB1, STUM, STX10, STX11, STX12, STX16, STX16-NPEPL1, STX17, STX18, STX19, STX1A, STX1B, STX2, STX3, STX4, STX5, STX6, STX8, STXBP1, STXBP2, STXBP3, STXBP4, STXBP5, STXBP6,
STYK1, STYX, STYXL1, SUB1, SUCLA2, SUCLG1, SUCLG2, SUCO, SUDS3, SUFU, SUGCT, SUGP1, SUGP2, SUGT1, SULF1, SULT1B1, SULT1E1, SULT2A1, SULT2B1, SULT4A1, SULT6B1, SUMF1, SUMF2, SUMO1, SUMO2,
SUMO3, SUN1, SUN2, SUN3, SUOX, SUPT16H, SUPT20H, SUPT3H, SUPT4H1, SUPT5H, SUPT6H, SUPT7L, SUPV3L1, SURF1, SURF2, SURF4, SURF6, SUSD1, SUSD4, SUSD5, SUSD6, SUV39H1, SUV39H2, SUZ12, SV2A,
SVBP, SVIL, SVIP, SVOP, SWAP70, SWI5, SWSAP1, SWT1, SYAP1, SYBU, SYCE1, SYCE1L, SYCE2, SYCE3, SYCP2, SYCP2L, SYDE1, SYDE2, SYF2, SYK, SYMPK, SYN1, SYN2, SYN3, SYNC,
SYNCRIP, SYNDIG1L, SYNE1, SYNE2, SYNE4, SYNGAP1, SYNGR1, SYNGR2, SYNGR3, SYNGR4, SYNJ1, SYNJ2, SYNJ2BP, SYNJ2BP-COX16, SYNM, SYNPO, SYNPO2, SYNPO2L, SYNRG, SYP, SYPL1, SYPL2, SYS1, SYS1-DBNDD2, SYSRN,
SYT1, SYT12, SYT13, SYT14, SYT15, SYT17, SYT2, SYT3, SYT5, SYT6, SYT7, SYT8, SYTL1, SYTL2, SYTL3, SYVN1, SZRD1, SZT2, TAB1, TAB2, TAB3, TAC1, TAC3, TAC4, TACC1,
TACC2, TACC3, TACO1, TACR1, TACR2, TADA1, TADA2B, TADA3, TAF1, TAF10, TAF11, TAF12, TAF13, TAF15, TAF1B, TAF1C, TAF1D, TAF2, TAF3, TAF4, TAF4B, TAF5, TAF5L, TAF6, TAF6L,
TAF7, TAF7L, TAF8, TAF9, TAFA2, TAFA4, TAFAZZIN, TAGLN, TAGLN2, TAL1, TALDO1, TAMALIN, TAMM41, TANC1, TANC2, TANGO2, TANGO6, TANK, TAOK1, TAOK2, TAOK3, TAP1, TAP2, TAPBP, TAPBPL,
TAPT1, TARBP1, TARBP2, TARDBP, TARM1, TARS1, TARS2, TARS3, TAS1R1, TAS2R14, TASOR, TASOR2, TASP1, TAT, TATDN1, TATDN2, TATDN3, TAX1BP1, TAX1BP3, TBATA, TBC1D1, TBC1D10A, TBC1D10B, TBC1D12, TBC1D13,
TBC1D14, TBC1D15, TBC1D16, TBC1D17, TBC1D19, TBC1D2, TBC1D20, TBC1D22A, TBC1D22B, TBC1D23, TBC1D24, TBC1D25, TBC1D26, TBC1D28, TBC1D2B, TBC1D30, TBC1D31, TBC1D32, TBC1D4, TBC1D5, TBC1D7, TBC1D8, TBC1D9, TBC1D9B, TBCA,
TBCB, TBCC, TBCCD1, TBCD, TBCE, TBCEL, TBCK, TBK1, TBKBP1, TBL1X, TBL1XR1, TBL1Y, TBL2, TBL3, TBP, TBPL1, TBPL2, TBR1, TBX10, TBX15, TBX18, TBX2, TBX20, TBX3, TBX5,
TBX6, TBXA2R, TBXAS1, TCAF1, TCAF2C, TCAIM, TCAP, TCEA1, TCEA2, TCEAL1, TCEAL2, TCEAL3, TCEAL4, TCEAL7, TCEAL8, TCEANC, TCEANC2, TCERG1, TCF12, TCF15, TCF19, TCF21, TCF23, TCF24, TCF25,
TCF3, TCF4, TCF7, TCF7L1, TCF7L2, TCFL5, TCHHL1, TCHP, TCIM, TCIRG1, TCL1A, TCL1B, TCN1, TCN2, TCOF1, TCP1, TCP11, TCP11L1, TCP11L2, TCTA, TCTN1, TCTN2, TCTN3, TDG, TDH,
TDO2, TDP1, TDP2, TDRD1, TDRD10, TDRD12, TDRD15, TDRD3, TDRD6, TDRD7, TDRD9, TDRKH, TDRP, TEAD1, TEAD2, TEAD3, TEAD4, TEC, TECPR1, TECPR2, TECR, TECTA, TECTB, TEDC1, TEDC2,
TEF, TEFM, TEK, TEKT1, TEKT3, TELO2, TEN1, TENM2, TENM3, TENT2, TENT4A, TENT4B, TENT5A, TENT5B, TENT5C, TENT5D, TEP1, TEPSIN, TERF1, TERF2, TERF2IP, TES, TESK1, TESK2, TESMIN,
TET1, TET2, TEX10, TEX12, TEX14, TEX15, TEX19, TEX2, TEX22, TEX26, TEX261, TEX264, TEX30, TEX38, TEX50, TEX55, TEX9, TF, TFAM, TFAP2A, TFAP2C, TFAP4, TFB1M, TFB2M, TFCP2,
TFCP2L1, TFDP1, TFDP2, TFE3, TFEB, TFF1, TFF2, TFG, TFIP11, TFPI2, TFPT, TFR2, TFRC, TG, TGDS, TGFA, TGFB1, TGFB1I1, TGFB2, TGFB3, TGFBI, TGFBR1, TGFBR2, TGFBR3, TGFBR3L,
TGFBRAP1, TGIF1, TGIF2, TGIF2-RAB5IF, TGM1, TGM2, TGM5, TGM7, TGOLN2, TGS1, THADA, THAP1, THAP10, THAP11, THAP12, THAP2, THAP3, THAP4, THAP5, THAP6, THAP7, THAP8, THAP9, THBD, THBS1,
THBS2, THBS3, THBS4, THEM4, THEM5, THEM6, THEMIS2, THG1L, THNSL1, THNSL2, THOC1, THOC2, THOC3, THOC5, THOC6, THOC7, THOP1, THRA, THRAP3, THRB, THSD1, THSD4, THSD7A, THTPA, THUMPD1,
THUMPD2, THUMPD3, THYN1, TIA1, TIAL1, TIAM1, TIAM2, TICAM1, TICAM2, TICRR, TIE1, TIFA, TIGAR, TIGD1, TIGD2, TIGD3, TIGD4, TIGD5, TIGD6, TIGD7, TIGIT, TIMCC, TIMELESS, TIMM10, TIMM10B,
TIMM13, TIMM17A, TIMM17B, TIMM21, TIMM22, TIMM23, TIMM23B, TIMM29, TIMM44, TIMM50, TIMM8A, TIMM8B, TIMM9, TIMMDC1, TIMP1, TIMP2, TIMP3, TINAGL1, TINCR, TINF2, TIPARP, TIPE1, TIPIN, TIPRL, TIRAP,
TJAP1, TJP1, TJP2, TJP3, TK1, TK2, TKFC, TKT, TKTL2, TLCD1, TLCD2, TLCD3B, TLCD4, TLCD4-RWDD3, TLCD5, TLDC2, TLE1, TLE2, TLE3, TLE4, TLE5, TLE6, TLK1, TLK2, TLL1,
TLL2, TLN1, TLN2, TLNRD1, TLR1, TLR3, TLR4, TLR5, TLR6, TLR7, TLX1, TLX3, TM2D1, TM2D2, TM2D3, TM4SF1, TM4SF19, TM4SF4, TM4SF5, TM6SF1, TM6SF2, TM7SF2, TM7SF3, TM9SF1, TM9SF2,
TM9SF3, TM9SF4, TMA16, TMA7, TMBIM1, TMBIM4, TMBIM6, TMC1, TMC4, TMC5, TMC6, TMC7, TMC8, TMCC1, TMCC2, TMCC3, TMCO1, TMCO2, TMCO4, TMCO6, TMED1, TMED10, TMED2, TMED3, TMED4,
TMED5, TMED7, TMED8, TMED9, TMEFF1, TMEFF2, TMEM100, TMEM101, TMEM102, TMEM105, TMEM106A, TMEM106B, TMEM106C, TMEM107, TMEM108, TMEM109, TMEM11, TMEM114, TMEM115, TMEM116, TMEM117, TMEM119, TMEM120A, TMEM120B, TMEM121B,
TMEM123, TMEM125, TMEM126A, TMEM126B, TMEM127, TMEM128, TMEM129, TMEM130, TMEM131, TMEM131L, TMEM132A, TMEM132B, TMEM132C, TMEM132E, TMEM134, TMEM135, TMEM138, TMEM139, TMEM140, TMEM141, TMEM143, TMEM144, TMEM145, TMEM147, TMEM14A,
TMEM14B, TMEM14C, TMEM150A, TMEM150B, TMEM154, TMEM156, TMEM160, TMEM161A, TMEM161B, TMEM165, TMEM167A, TMEM167B, TMEM168, TMEM169, TMEM170A, TMEM170B, TMEM171, TMEM175, TMEM177, TMEM178A, TMEM179, TMEM179B, TMEM18, TMEM182, TMEM183A,
TMEM184A, TMEM184B, TMEM184C, TMEM185A, TMEM185B, TMEM186, TMEM187, TMEM191C, TMEM192, TMEM198, TMEM200A, TMEM200B, TMEM201, TMEM203, TMEM205, TMEM208, TMEM209, TMEM212, TMEM214, TMEM216, TMEM217, TMEM218, TMEM219, TMEM220, TMEM221,
TMEM222, TMEM225B, TMEM229B, TMEM230, TMEM231, TMEM232, TMEM233, TMEM234, TMEM237, TMEM238, TMEM239, TMEM242, TMEM243, TMEM245, TMEM247, TMEM248, TMEM25, TMEM250, TMEM253, TMEM254, TMEM255B, TMEM256, TMEM256-PLSCR3, TMEM258, TMEM259,
TMEM260, TMEM263, TMEM265, TMEM266, TMEM267, TMEM268, TMEM271, TMEM272, TMEM273, TMEM275, TMEM33, TMEM35A, TMEM35B, TMEM37, TMEM38A, TMEM38B, TMEM39A, TMEM39B, TMEM40, TMEM41A, TMEM41B, TMEM42, TMEM43, TMEM44, TMEM45A,
TMEM50A, TMEM50B, TMEM51, TMEM52, TMEM52B, TMEM53, TMEM54, TMEM59, TMEM59L, TMEM60, TMEM62, TMEM63A, TMEM63B, TMEM63C, TMEM64, TMEM65, TMEM67, TMEM68, TMEM69, TMEM70, TMEM71, TMEM74, TMEM79, TMEM80, TMEM82,
TMEM86A, TMEM86B, TMEM87A, TMEM87B, TMEM88, TMEM8B, TMEM9, TMEM91, TMEM92, TMEM94, TMEM95, TMEM97, TMEM98, TMEM9B, TMF1, TMIE, TMIGD1, TMIGD2, TMIGD3, TMLHE, TMOD1, TMOD2, TMOD3, TMOD4, TMPO,
TMPPE, TMPRSS11D, TMPRSS11E, TMPRSS11F, TMPRSS12, TMPRSS13, TMPRSS4, TMPRSS6, TMPRSS9, TMSB10, TMSB4X, TMT1A, TMT1B, TMTC2, TMTC3, TMTC4, TMUB1, TMUB2, TMX1, TMX2, TMX3, TMX4, TNC, TNFAIP1, TNFAIP2,
TNFAIP3, TNFAIP6, TNFAIP8, TNFRSF10A, TNFRSF10B, TNFRSF10C, TNFRSF10D, TNFRSF12A, TNFRSF13B, TNFRSF14, TNFRSF18, TNFRSF19, TNFRSF1A, TNFRSF21, TNFRSF8, TNFRSF9, TNFSF12, TNFSF13B, TNFSF18, TNFSF9, TNIK, TNIP1, TNIP2, TNK1, TNK2,
TNKS, TNKS2, TNNC1, TNNC2, TNNI2, TNNI3, TNNI3K, TNNT1, TNNT2, TNPO1, TNPO2, TNPO3, TNRC18, TNRC6A, TNRC6B, TNRC6C, TNS1, TNS2, TNS3, TNS4, TNXB, TOB1, TOB2, TOE1, TOGARAM1,
TOGARAM2, TOLLIP, TOM1, TOM1L1, TOM1L2, TOMM20, TOMM20L, TOMM22, TOMM34, TOMM40, TOMM40L, TOMM5, TOMM6, TOMM7, TOMM70, TONSL, TOP1, TOP1MT, TOP2A, TOP2B, TOP3A, TOP3B, TOP6BL, TOPBP1, TOPORS,
TOR1A, TOR1AIP1, TOR1AIP2, TOR1B, TOR2A, TOR3A, TOR4A, TOX, TOX2, TOX3, TOX4, TP53, TP53BP1, TP53BP2, TP53I11, TP53I13, TP53I3, TP53INP1, TP53INP2, TP53RK, TP53TG5, TP63, TP73, TPBG, TPCN1,
TPCN2, TPD52, TPD52L1, TPD52L2, TPGS1, TPGS2, TPH2, TPI1, TPK1, TPM1, TPM2, TPM3, TPM4, TPMT, TPO, TPP1, TPP2, TPR, TPRA1, TPRG1, TPRG1L, TPRKB, TPRN, TPSG1, TPST1,
TPST2, TPT1, TPX2, TRA2A, TRA2B, TRABD, TRABD2A, TRABD2B, TRAC, TRADD, TRAF1, TRAF2, TRAF3, TRAF3IP2, TRAF4, TRAF5, TRAF6, TRAF7, TRAFD1, TRAJ10, TRAJ21, TRAJ22, TRAJ23, TRAJ42, TRAJ43,
TRAJ6, TRAJ61, TRAJ7, TRAK1, TRAK2, TRAM1, TRAM1L1, TRAM2, TRAP1, TRAPPC1, TRAPPC10, TRAPPC12, TRAPPC13, TRAPPC14, TRAPPC2, TRAPPC2B, TRAPPC2L, TRAPPC3, TRAPPC4, TRAPPC5, TRAPPC6A, TRAPPC6B, TRAPPC8, TRAPPC9, TRAV13-1,
TRAV13-2, TRAV17, TRAV2, TRAV3, TRAV4, TRAV40, TRAV8-2, TRAV8-4, TRBV10-2, TRBV14, TRBV20-1, TRBV20OR9-2, TRBV30, TRDMT1, TREM1, TREML2, TRERF1, TREX1, TREX2, TRGJ1, TRGJP2, TRGV1, TRGV11, TRGV4, TRGV5,
TRGV8, TRGV9, TRHDE, TRIAP1, TRIB1, TRIB2, TRIB3, TRIL, TRIM11, TRIM13, TRIM14, TRIM15, TRIM16, TRIM16L, TRIM17, TRIM2, TRIM22, TRIM23, TRIM24, TRIM25, TRIM26, TRIM27, TRIM28, TRIM29, TRIM3,
TRIM32, TRIM33, TRIM34, TRIM35, TRIM36, TRIM37, TRIM38, TRIM39, TRIM4, TRIM40, TRIM41, TRIM42, TRIM44, TRIM45, TRIM46, TRIM47, TRIM5, TRIM52, TRIM54, TRIM56, TRIM58, TRIM59, TRIM6, TRIM6-TRIM34, TRIM61,
TRIM62, TRIM63, TRIM65, TRIM66, TRIM68, TRIM69, TRIM7, TRIM72, TRIM8, TRIM9, TRIML2, TRIO, TRIOBP, TRIP10, TRIP11, TRIP12, TRIP13, TRIP4, TRIP6, TRIQK, TRIR, TRIT1, TRMO, TRMT1, TRMT10A,
TRMT10B, TRMT10C, TRMT11, TRMT112, TRMT13, TRMT1L, TRMT2A, TRMT2B, TRMT44, TRMT5, TRMT6, TRMT61A, TRMT61B, TRMT9B, TRMU, TRNAU1AP, TRNP1, TRNT1, TROAP, TRPA1, TRPC1, TRPC3, TRPC4, TRPC4AP, TRPC6,
TRPM2, TRPM3, TRPM4, TRPM6, TRPM7, TRPM8, TRPS1, TRPT1, TRPV2, TRPV3, TRPV4, TRUB1, TRUB2, TSACC, TSC1, TSC2, TSC22D1, TSC22D2, TSC22D3, TSC22D4, TSEN15, TSEN2, TSEN34, TSEN54, TSFM,
TSG101, TSGA10, TSHR, TSHZ1, TSHZ2, TSHZ3, TSLIG1, TSLIG2, TSLIG3A, TSLIG3B, TSLIG3C, TSLP, TSN, TSNARE1, TSNAX, TSNAX-DISC1, TSNAXIP1, TSPAN1, TSPAN10, TSPAN11, TSPAN12, TSPAN13, TSPAN15, TSPAN16, TSPAN17,
TSPAN18, TSPAN19, TSPAN2, TSPAN3, TSPAN31, TSPAN33, TSPAN4, TSPAN5, TSPAN7, TSPAN8, TSPAN9, TSPO, TSPO2, TSPOAP1, TSPYL1, TSPYL2, TSPYL4, TSPYL5, TSR1, TSR2, TSR3, TSSC4, TSSK1B, TSSK3, TSSK6,
TST, TSTD1, TSTD2, TSTD3P, TTBK1, TTBK2, TTC1, TTC12, TTC13, TTC14, TTC16, TTC17, TTC19, TTC21A, TTC21B, TTC22, TTC23, TTC23L, TTC24, TTC27, TTC28, TTC29, TTC3, TTC31, TTC32,
TTC33, TTC34, TTC36, TTC38, TTC39A, TTC39B, TTC39C, TTC4, TTC5, TTC6, TTC7A, TTC7B, TTC8, TTC9, TTC9B, TTC9C, TTF1, TTF2, TTI1, TTI2, TTK, TTL, TTLL1, TTLL10, TTLL11,
TTLL12, TTLL13, TTLL2, TTLL3, TTLL4, TTLL5, TTLL6, TTLL7, TTLL9, TTPA, TTPAL, TTR, TTYH1, TTYH2, TTYH3, TUBA1A, TUBA1B, TUBA1C, TUBA4A, TUBA4B, TUBA8, TUBB, TUBB1, TUBB2A, TUBB2B,
TUBB3, TUBB4A, TUBB4B, TUBB6, TUBD1, TUBE1, TUBG1, TUBG2, TUBGCP2, TUBGCP3, TUBGCP4, TUBGCP5, TUBGCP6, TUFM, TUFT1, TULP2, TULP3, TULP4, TUSC1, TUSC2, TUSC3, TUT1, TUT4, TUT7, TVP23A,
TVP23B, TVP23C, TWF1, TWF2, TWIST1, TWIST2, TWNK, TWSG1, TXLNA, TXLNG, TXN, TXN2, TXNDC11, TXNDC12, TXNDC15, TXNDC16, TXNDC17, TXNDC5, TXNDC9, TXNIP, TXNL1, TXNL4A, TXNL4B, TXNRD1, TXNRD2,
TXNRD3, TYK2, TYMP, TYMS, TYRO3, TYROBP, TYSND1, TYW1, TYW1B, TYW2, TYW3, TYW5, TZMP1, U2AF1, U2AF1L4, U2AF2, U2SURP, UACA, UAP1, UAP1L1, UBA1, UBA2, UBA3, UBA5, UBA52,
UBA6, UBAC1, UBAC2, UBALD1, UBALD2, UBAP1, UBAP2, UBAP2L, UBASH3A, UBASH3B, UBB, UBC, UBE2A, UBE2B, UBE2C, UBE2D1, UBE2D2, UBE2D3, UBE2D4, UBE2E1, UBE2E2, UBE2E3, UBE2F, UBE2F-SCLY, UBE2G1,
UBE2G2, UBE2H, UBE2I, UBE2J1, UBE2J2, UBE2K, UBE2L3, UBE2L6, UBE2M, UBE2N, UBE2O, UBE2Q1, UBE2Q2, UBE2Q2P16, UBE2R2, UBE2S, UBE2T, UBE2U, UBE2V1, UBE2V2, UBE2W, UBE2Z, UBE3A, UBE3B, UBE3C,
UBE3D, UBE4A, UBE4B, UBFD1, UBIAD1, UBL3, UBL4A, UBL5, UBL7, UBLCP1, UBN1, UBN2, UBOX5, UBP1, UBQLN1, UBQLN2, UBQLN4, UBR1, UBR2, UBR3, UBR4, UBR5, UBR7, UBTD1, UBTD2,
UBTF, UBXN1, UBXN10, UBXN11, UBXN2A, UBXN2B, UBXN4, UBXN6, UBXN7, UBXN8, UCHL1, UCHL3, UCHL5, UCK1, UCKL1, UCN2, UCN3, UCP1, UCP2, UEVLD, UFC1, UFD1, UFL1, UFM1, UFSP1,
UFSP2, UGCG, UGDH, UGGT1, UGGT2, UGP2, UGT1A1, UGT1A3, UGT1A4, UGT1A5, UGT1A6, UGT1A7, UGT1A9, UGT2A3, UGT2B10, UGT2B4, UGT2B7, UGT3A1, UGT8, UHMK1, UHRF1, UHRF2, UIMC1, ULBP1, ULBP2,
ULBP3, ULK1, ULK2, ULK3, ULK4, UMAD1, UMPS, UNC119, UNC119B, UNC13A, UNC13B, UNC13D, UNC45A, UNC50, UNC5A, UNC5B, UNC5C, UNC5CL, UNC79, UNC80, UNC93B1, UNG, UNK, UNKL, UPB1,
UPF1, UPF2, UPF3A, UPF3B, UPK1B, UPK3B, UPK3BL1, UPP1, UPP2, UPRT, UQCC1, UQCC2, UQCC3, UQCC4, UQCC5, UQCC6, UQCR10, UQCR11, UQCRB, UQCRC1, UQCRC2, UQCRH, UQCRQ, URB1, URB2,
URGCP, URGCP-MRPS24, URI1, URM1, UROC1, UROD, UROS, USB1, USE1, USF1, USF2, USF3, USH1C, USHBP1, USO1, USP1, USP10, USP11, USP12, USP13, USP14, USP15, USP16, USP19, USP2,
USP20, USP21, USP22, USP24, USP25, USP27X, USP28, USP3, USP30, USP31, USP32, USP33, USP34, USP35, USP36, USP37, USP38, USP39, USP4, USP40, USP42, USP43, USP44, USP45, USP46,
USP47, USP48, USP49, USP5, USP51, USP53, USP54, USP6NL, USP7, USP8, USP9X, USPL1, UST, UTP11, UTP14A, UTP15, UTP18, UTP20, UTP23, UTP25, UTP3, UTP4, UTP6, UTRN, UTS2B,
UVRAG, UVSSA, UXS1, UXT, VAC14, VAMP1, VAMP2, VAMP3, VAMP4, VAMP7, VAMP8, VANGL1, VAPA, VAPB, VARS1, VARS2, VASH1, VASH2, VASN, VASP, VAT1, VAV1, VAV2, VAV3, VAX2,
VBP1, VCAN, VCF1, VCF2, VCL, VCP, VCPIP1, VCPKMT, VDAC1, VDAC2, VDAC3, VDR, VEGFA, VEGFB, VEGFC, VEPH1, VEZF1, VEZT, VGF, VGLL2, VGLL3, VGLL4, VHL, VILL, VIM,
VIPAS39, VIPR1, VIRMA, VIT, VKORC1, VKORC1L1, VLDLR, VMA12, VMA21, VMA22, VMAC, VMO1, VMP1, VNN1, VNN3P, VOPP1, VPREB3, VPS11, VPS13A, VPS13B, VPS13C, VPS13D, VPS16, VPS18, VPS25,
VPS26A, VPS26B, VPS26C, VPS28, VPS29, VPS33A, VPS33B, VPS35, VPS35L, VPS36, VPS37A, VPS37B, VPS37C, VPS37D, VPS39, VPS41, VPS45, VPS4A, VPS4B, VPS50, VPS51, VPS52, VPS53, VPS54, VPS72,
VPS8, VPS9D1, VRK1, VRK2, VRK3, VRTN, VSIG10, VSIG10L, VSIG10L2, VSIG8, VSIR, VSNL1, VSTM2A, VSTM2B, VSTM2L, VSTM5, VSX2, VTA1, VTCN1, VTI1A, VTI1B, VTN, VWA1, VWA3B, VWA5A,
VWA5B1, VWA5B2, VWA7, VWA8, VWCE, VWDE, VWF, VXN, WAC, WAPL, WARS1, WARS2, WAS, WASF1, WASF2, WASF3, WASHC2A, WASHC2C, WASHC3, WASHC4, WASHC5, WASL, WBP1, WBP11, WBP1L,
WBP2, WBP2NL, WBP4, WDCP, WDFY1, WDFY2, WDFY3, WDHD1, WDPCP, WDR1, WDR11, WDR12, WDR13, WDR17, WDR18, WDR19, WDR20, WDR24, WDR25, WDR26, WDR27, WDR3, WDR31, WDR33, WDR35,
WDR36, WDR37, WDR38, WDR4, WDR41, WDR43, WDR44, WDR45, WDR45B, WDR46, WDR47, WDR48, WDR5, WDR53, WDR54, WDR55, WDR59, WDR5B, WDR6, WDR62, WDR64, WDR7, WDR70, WDR72, WDR73,
WDR74, WDR75, WDR76, WDR77, WDR81, WDR82, WDR83, WDR83OS, WDR87, WDR89, WDR90, WDR91, WDR93, WDSUB1, WDTC1, WEE1, WFDC1, WFDC10A, WFDC3, WFDC5, WFIKKN1, WFS1, WHAMM, WHR1, WHRN,
WIF1, WIPF1, WIPF2, WIPI1, WIPI2, WIZ, WLS, WNK1, WNK2, WNK3, WNK4, WNT1, WNT10A, WNT10B, WNT11, WNT16, WNT2, WNT2B, WNT3, WNT4, WNT5A, WNT5B, WNT6, WNT7A, WNT7B,
WNT9B, WRAP53, WRAP73, WRN, WRNIP1, WSB1, WSB2, WSCD1, WTAP, WTIP, WWC1, WWC2, WWOX, WWP1, WWP2, WWTR1, XAB2, XAGE5, XBP1, XDH, XIAP, XKR4, XKR6, XKR8, XKR9,
XKRX, XPA, XPC, XPNPEP1, XPNPEP3, XPO1, XPO4, XPO5, XPO6, XPO7, XPOT, XPR1, XRCC1, XRCC2, XRCC4, XRCC5, XRCC6, XRN1, XRN2, XRRA1, XTBD1, XXYLT1, XYLB, XYLT1, XYLT2,
YAE1, YAF2, YAP1, YARS1, YARS2, YBEY, YBX1, YBX2, YBX3, YDJC, YEATS4, YES1, YIF1A, YIF1B, YIPF1, YIPF2, YIPF3, YIPF4, YIPF5, YIPF6, YIPF7, YJU2, YJU2B, YKT6, YLPM1,
YME1L1, YOD1, YPEL1, YPEL2, YPEL3, YPEL4, YPEL5, YRDC, YTHDC1, YTHDC2, YTHDF1, YTHDF2, YTHDF3, YWHAB, YWHAE, YWHAG, YWHAH, YWHAQ, YWHAZ, YY1, YY1AP1, YY2, ZAR1L, ZBBX, ZBED1,
ZBED11, ZBED3, ZBED4, ZBED5, ZBED6, ZBED8, ZBED8L, ZBP1, ZBTB1, ZBTB10, ZBTB11, ZBTB12, ZBTB14, ZBTB16, ZBTB17, ZBTB18, ZBTB2, ZBTB20, ZBTB21, ZBTB22, ZBTB24, ZBTB25, ZBTB26, ZBTB3, ZBTB32,
ZBTB33, ZBTB34, ZBTB35, ZBTB37, ZBTB38, ZBTB39, ZBTB4, ZBTB40, ZBTB41, ZBTB42, ZBTB43, ZBTB44, ZBTB45, ZBTB46, ZBTB47, ZBTB48, ZBTB49, ZBTB5, ZBTB6, ZBTB7A, ZBTB7B, ZBTB7C, ZBTB8A, ZBTB8B, ZBTB9,
ZC2HC1A, ZC2HC1B, ZC2HC1C, ZC3H10, ZC3H11A, ZC3H11D, ZC3H12A, ZC3H12C, ZC3H13, ZC3H14, ZC3H15, ZC3H18, ZC3H3, ZC3H4, ZC3H6, ZC3H7A, ZC3H7B, ZC3H8, ZC3HAV1, ZC3HAV1L, ZC3HC1, ZC4H2, ZCCHC10, ZCCHC12, ZCCHC14,
ZCCHC17, ZCCHC18, ZCCHC2, ZCCHC24, ZCCHC4, ZCCHC7, ZCCHC8, ZCCHC9, ZCRB1, ZCWPW1, ZCWPW2, ZDHHC1, ZDHHC11, ZDHHC12, ZDHHC13, ZDHHC14, ZDHHC15, ZDHHC16, ZDHHC17, ZDHHC18, ZDHHC19, ZDHHC2, ZDHHC20, ZDHHC21, ZDHHC22,
ZDHHC23, ZDHHC24, ZDHHC3, ZDHHC4, ZDHHC5, ZDHHC6, ZDHHC7, ZDHHC8, ZDHHC9, ZEB1, ZEB2, ZER1, ZFAND1, ZFAND2A, ZFAND2B, ZFAND3, ZFAND4, ZFAND5, ZFAND6, ZFAT, ZFC3H1, ZFHX2, ZFHX3, ZFHX4, ZFP1,
ZFP14, ZFP2, ZFP28, ZFP3, ZFP30, ZFP36, ZFP36L1, ZFP36L2, ZFP37, ZFP41, ZFP42, ZFP57, ZFP62, ZFP64, ZFP69, ZFP69B, ZFP82, ZFP90, ZFP91, ZFP91-CNTF, ZFPL1, ZFPM1, ZFPM2, ZFR, ZFR2,
ZFTA, ZFTRAF1, ZFX, ZFYVE1, ZFYVE16, ZFYVE19, ZFYVE21, ZFYVE26, ZFYVE27, ZFYVE28, ZFYVE9, ZG16, ZGLP1, ZGPAT, ZGRF1, ZHX1, ZHX1-C8orf76, ZHX2, ZHX3, ZIC1, ZIC2, ZIC4, ZIK1, ZKSCAN1, ZKSCAN2,
ZKSCAN3, ZKSCAN4, ZKSCAN5, ZKSCAN7, ZKSCAN8, ZMAT1, ZMAT2, ZMAT3, ZMAT5, ZMIZ1, ZMIZ2, ZMPSTE24, ZMYM1, ZMYM2, ZMYM4, ZMYM5, ZMYM6, ZMYND10, ZMYND11, ZMYND12, ZMYND15, ZMYND19, ZMYND8, ZNF10, ZNF100,
ZNF101, ZNF106, ZNF107, ZNF112, ZNF114, ZNF117, ZNF12, ZNF121, ZNF132, ZNF133, ZNF134, ZNF135, ZNF138, ZNF14, ZNF140, ZNF142, ZNF143, ZNF146, ZNF148, ZNF155, ZNF16, ZNF160, ZNF165, ZNF169, ZNF17,
ZNF174, ZNF175, ZNF177, ZNF18, ZNF180, ZNF181, ZNF182, ZNF184, ZNF185, ZNF189, ZNF19, ZNF195, ZNF197, ZNF2, ZNF20, ZNF200, ZNF202, ZNF205, ZNF207, ZNF211, ZNF212, ZNF213, ZNF214, ZNF215, ZNF217,
ZNF219, ZNF22, ZNF221, ZNF222, ZNF223, ZNF224, ZNF225, ZNF226, ZNF227, ZNF229, ZNF23, ZNF230, ZNF232, ZNF233, ZNF234, ZNF235, ZNF236, ZNF239, ZNF24, ZNF248, ZNF25, ZNF250, ZNF251, ZNF254, ZNF256,
ZNF26, ZNF260, ZNF263, ZNF264, ZNF266, ZNF267, ZNF268, ZNF273, ZNF274, ZNF275, ZNF276, ZNF277, ZNF28, ZNF280A, ZNF280B, ZNF280C, ZNF280D, ZNF281, ZNF282, ZNF283, ZNF285, ZNF286A, ZNF286B, ZNF292, ZNF296,
ZNF3, ZNF30, ZNF302, ZNF304, ZNF311, ZNF316, ZNF317, ZNF318, ZNF319, ZNF32, ZNF320, ZNF321P, ZNF322, ZNF324, ZNF324B, ZNF326, ZNF329, ZNF331, ZNF333, ZNF334, ZNF335, ZNF337, ZNF33A, ZNF33B, ZNF34,
ZNF341, ZNF343, ZNF345, ZNF346, ZNF35, ZNF350, ZNF354A, ZNF354B, ZNF354C, ZNF358, ZNF362, ZNF365, ZNF367, ZNF37A, ZNF382, ZNF383, ZNF384, ZNF385A, ZNF385B, ZNF385C, ZNF385D, ZNF391, ZNF394, ZNF395, ZNF396,
ZNF397, ZNF398, ZNF407, ZNF408, ZNF41, ZNF410, ZNF414, ZNF416, ZNF417, ZNF418, ZNF420, ZNF425, ZNF426, ZNF428, ZNF432, ZNF433, ZNF436, ZNF438, ZNF439, ZNF44, ZNF440, ZNF441, ZNF442, ZNF443, ZNF444,
ZNF445, ZNF446, ZNF449, ZNF45, ZNF451, ZNF454, ZNF460, ZNF461, ZNF462, ZNF468, ZNF470, ZNF471, ZNF473, ZNF474, ZNF48, ZNF483, ZNF484, ZNF485, ZNF486, ZNF487, ZNF488, ZNF490, ZNF491, ZNF493, ZNF496,
ZNF497, ZNF500, ZNF501, ZNF502, ZNF503, ZNF507, ZNF510, ZNF511, ZNF511-PRAP1, ZNF512, ZNF513, ZNF514, ZNF516, ZNF517, ZNF518A, ZNF518B, ZNF519, ZNF521, ZNF524, ZNF525, ZNF526, ZNF527, ZNF528, ZNF529, ZNF530,
ZNF532, ZNF540, ZNF543, ZNF544, ZNF546, ZNF547, ZNF548, ZNF549, ZNF550, ZNF551, ZNF552, ZNF554, ZNF555, ZNF557, ZNF558, ZNF559, ZNF561, ZNF562, ZNF563, ZNF564, ZNF565, ZNF566, ZNF567, ZNF568, ZNF569,
ZNF57, ZNF570, ZNF571, ZNF572, ZNF573, ZNF574, ZNF575, ZNF576, ZNF577, ZNF578, ZNF579, ZNF580, ZNF581, ZNF582, ZNF583, ZNF584, ZNF585A, ZNF585B, ZNF586, ZNF587, ZNF587B, ZNF589, ZNF592, ZNF593, ZNF594,
ZNF597, ZNF598, ZNF599, ZNF605, ZNF606, ZNF607, ZNF608, ZNF609, ZNF610, ZNF611, ZNF613, ZNF614, ZNF615, ZNF616, ZNF618, ZNF619, ZNF620, ZNF621, ZNF622, ZNF623, ZNF624, ZNF627, ZNF628, ZNF629, ZNF630,
ZNF638, ZNF639, ZNF641, ZNF644, ZNF646, ZNF649, ZNF652, ZNF653, ZNF654, ZNF655, ZNF660, ZNF662, ZNF664, ZNF667, ZNF668, ZNF669, ZNF670, ZNF670-ZNF695, ZNF672, ZNF674, ZNF677, ZNF678, ZNF680, ZNF682, ZNF683,
ZNF684, ZNF687, ZNF688, ZNF689, ZNF692, ZNF695, ZNF696, ZNF697, ZNF699, ZNF7, ZNF70, ZNF700, ZNF701, ZNF704, ZNF705A, ZNF706, ZNF707, ZNF708, ZNF709, ZNF71, ZNF710, ZNF711, ZNF713, ZNF714, ZNF717,
ZNF718, ZNF721, ZNF726, ZNF730, ZNF736, ZNF738, ZNF74, ZNF740, ZNF746, ZNF747, ZNF749, ZNF75A, ZNF75D, ZNF76, ZNF761, ZNF763, ZNF764, ZNF765, ZNF766, ZNF768, ZNF77, ZNF770, ZNF771, ZNF773, ZNF774,
ZNF775, ZNF778, ZNF780A, ZNF780B, ZNF781, ZNF782, ZNF783, ZNF784, ZNF785, ZNF786, ZNF787, ZNF789, ZNF79, ZNF790, ZNF791, ZNF792, ZNF793, ZNF799, ZNF8, ZNF80, ZNF800, ZNF804A, ZNF805, ZNF808, ZNF81,
ZNF813, ZNF814, ZNF816, ZNF821, ZNF823, ZNF827, ZNF829, ZNF83, ZNF830, ZNF836, ZNF837, ZNF839, ZNF84, ZNF841, ZNF843, ZNF845, ZNF846, ZNF850, ZNF852, ZNF853, ZNF860, ZNF862, ZNF865, ZNF875, ZNF879,
ZNF888, ZNF891, ZNF90, ZNF91, ZNF92, ZNF93, ZNF98, ZNF99, ZNFX1, ZNG1A, ZNG1B, ZNG1C, ZNG1E, ZNHIT1, ZNHIT2, ZNHIT3, ZNHIT6, ZNRD2, ZNRF1, ZNRF2, ZNRF3, ZP3, ZPBP, ZPBP2, ZPLD1,
ZPR1, ZRANB2, ZRANB3, ZRSR2, ZSCAN1, ZSCAN10, ZSCAN12, ZSCAN16, ZSCAN18, ZSCAN2, ZSCAN20, ZSCAN21, ZSCAN22, ZSCAN23, ZSCAN25, ZSCAN26, ZSCAN29, ZSCAN30, ZSCAN31, ZSCAN32, ZSCAN5A, ZSCAN5B, ZSCAN9, ZSWIM1, ZSWIM2,
ZSWIM3, ZSWIM4, ZSWIM5, ZSWIM6, ZSWIM7, ZSWIM8, ZSWIM9, ZW10, ZWILCH, ZWINT, ZXDA, ZXDB, ZXDC, ZYG11A, ZYG11B, ZYX, ZZEF1, ZZZ3
